Organism: Homo sapiens
Source: Harmonizome dataset Pathway Commons Protein-Protein Interactions
Set type: interacting protein
Association: protein-protein associations from low-throughput or high-throughput protein-protein interaction data
Measurement: association by data aggregation

Genes (2):
AGTRAP, UBC

Gene set: PITPNC1
phosphatidylinositol transfer protein, cytoplasmic 1. This gene encodes a member of the phosphatidylinositol transfer protein family. The encoded cytoplasmic protein plays a role in multiple processes including cell signaling and lipid metabolism by facilitating the transfer of phosphatidylinositol between membrane compartments. Alternatively spliced transcript variants encoding multiple isoforms have been observed for this gene, and a pseudogene of this gene is located on the long arm of chromosome 1. [provided by RefSeq, May 2012] (NCBI Entrez Gene Database, 26207)
Link: http://www.ncbi.nlm.nih.gov/gene/26207
